Disease: Short rib-polydactyly syndrome, Beemer type
Species: Homo sapiens
Database: DisGeNET, all sources
UMLS: C0432198
Class: Disease or Syndrome

Score 0.3 or more (2):
IFT80, IFT122

Score 0.1 to 0.3 (4):
- NEK1 (NIMA related kinase 1)
- WDR19 (WD repeat domain 19)
- TTC21B (tetratricopeptide repeat domain 21B)
- EVC2 (EvC ciliary complex subunit 2)
